Oropouche fever
Mus musculus, Rat Genome Database disease ontology annotations

A viral infectious disease that results in infection, has material basis in Oropouche virus (Orthobunyavirus oropoucheense), which is transmitted by biting midge, Culicoides paraensis. The infection has symptom fever, has symptom chills, has symptom headache, has symptom anorexia, has symptom muscle pain, has symptom joint pain, and has symptom vomiting.

Identifier: DOID:0050521
Parent terms: is a Bunyaviridae Infections
Evidence codes: IMP mutant phenotype

Genes annotated directly (1):
- Irf5 (interferon regulatory factor 5): IMP PMID:26468541
